Compound: APIMOSTINEL
Species: Homo sapiens
Database: Probes & Drugs

Targets (7):
- GRIN2C (glutamate ionotropic receptor NMDA type subunit 2C): partial agonist; drug target
- GRIN3A (glutamate ionotropic receptor NMDA type subunit 3A): partial agonist; drug target
- GRIN2D (glutamate ionotropic receptor NMDA type subunit 2D): partial agonist; drug target
- GRIN1 (glutamate ionotropic receptor NMDA type subunit 1): partial agonist; drug target
- GRIN2A (glutamate ionotropic receptor NMDA type subunit 2A): partial agonist; drug target
- GRIN2B (glutamate ionotropic receptor NMDA type subunit 2B): partial agonist; drug target
- GRIN3B (glutamate ionotropic receptor NMDA type subunit 3B): partial agonist; drug target
